# GATA4 (GATA binding protein 4)

Organism: Homo sapiens
Source: ChEA3 tissue library, urinary
Content: genes co-expressed with the factor in samples of this tissue

Co-expressed genes (300):
NKX2-5 LBX1 DLX4 EN2 GBX1 ZNF689 DPYSL5 CDX2 SP9 NEUROG2 BARHL2 RNF40 SLAIN1 RAC3 PARP1 CDC25A HOXD13 BRSK2 SMOC1 MDC1 CDT1 CERS1 NKX3-2 DIRAS1 GEMIN4
BCOR IGF2BP1 DHFR SLC35F1 PITX3 NT5C3B NPAS1 JPH3 ENTREP3 DLX2 POU4F1 FZD9 GATA6 LHX2 UBE2O HAND1 LINC02693 REEP2 ZNF768 TCOF1 MCM2 MAZ NCAPD3 CKB ARHGDIG
MPP2 PDXP ISL2 DHX30 SSRP1 SETD1A DEAF1 KCNC1 MCM7 FOXG1 DLX1 NKX2-8 RIMS4 TRIM9 EDC3 PRMT5 SLIT2 EEF2 ESPL1 INTS14 CHAF1A NKRF KHSRP SYT3 KCNB2
MTHFD1 HTR6 GNAZ C1QBP GRK6 EXO1 VGLL2 RP11-251G23.2 DCLRE1B CRYGD PRRT4 HMX3 ADAM11 RFC2 SNAP47 RFC5 PFAS CDC45 MYBL2 PRPF8 NME4 USP39 TRAP1 SPINK2 COPS3
PRC1 DNAAF5 CDC7 NPTX1 NUP133 NCAPH HIRIP3 CBX2 SENP3 POLA2 WNT10B TAF5 TARS2 CCT7 MCM6 AHRR MCM10 ARRB2 MCM3 DPF1 VAX2 AGBL5 MPI PAX3 NUP205
SCML2 SNCB FARSA DTL RPS2 FOXB1 MRPL37 NOC2L CCDC140 SIMC1 RAD54L EFTUD2 SMC1A DMRTA2 NUP188 CENPV RPA2 BIRC5 PPP5C TIPIN POLD1 AGK RNASEH2A TEX36 WASF1
UBE2S GTPBP3 TAF5L GLO1 RADX ALX4 FOXRED2 CILP2 ORC1 XRCC6 POLR3A NABP2 CTPS1 SIX1 BLM RRM1 NPPC FTLP12 ELOVL4 XRCC3 MCMBP FBL RPS2P55 ENTR1 NLE1
RCC1 MAPK8IP2 TICRR PELP1 PIP5K1A PRDM13 MCM4 KPNB1 PCGF6 FEN1 DARS2 TRIP13 TXLNG PLK1 TOP3A MLST8 CDC6 PTF1A ABT1 EBF3 CDC23 DAXX NVL GTF3C1 IGLVIVOR22-1
HPRT1 SNRPA1 PUSL1 CCT3 PRR14 PA2G4 NALF2 NAA10 DASS-161H22.6 RDM1 AARS2 SNRPB MYBBP1A EPOP TIMELESS UTF1 URAD CDK16 MNX1 RASL10B HROB LIN9 RANBP1 RPS4X LHX8
NCAPD2 PM20D2 SLFN11 CKAP2 UBL7 PPM1E FANCI POLE3 KDM5C HDHD5 HMX1 TLX3 PHGDH PAICS SLC6A15 CENPU C22orf46P BCORL1 TP73 DNMT1 ELK1 RADIL KATNB1 ZNF473 RP11-1134I14.4
LAS1L BYSL PCDH19 EEF1G NOLC1 LRFN1 RBBP7 PDCD2 HDDC3 ENO1 CSNK1E GLA GINS2 SRP68 NT5C1A CDCA5 DCLRE1A NDC1 NCDN TUBG1 INTS7 SPEN PPP4C RPA1 LBR
FBXO5 ZNF503 EMILIN3 HELT KIF7 EPHA8 HASPIN AURKB KATNA1 ZWINT TCP1 RASGEF1C BCRP7 KRTAP19-1 BORA COQ8A HEY1 CSPG5 CBLN1 GTF3C5 SUPT16H DNAAF3 ASB12 PHKA1 HIC2
